Set: TG(16:0/22:5(7Z,10Z,13Z,16Z,19Z)/20:3n6)
Species: Homo sapiens
Database: Harmonizome dataset HMDB Metabolites of Enzymes
Link: http://www.hmdb.ca/metabolites/HMDB44601
Set type: metabolite
Association: protein-metabolite associations by manual literature curation
Measurement: association by literature curation

Genes (34):
APOA1, APOA4, APOA5, APOB, APOC3, APOE, CD36, CEL, CES1, CETP, CPT1A, CPT1B, CPT2, DGAT1, DGAT2, LIPA, LIPC, LIPE, LIPF, LIPG, LPL, MGLL, MOGAT1, MOGAT2, MOGAT3,
MTTP, P4HB, PLB1, PNLIP, PNLIPRP1, PNLIPRP2, PNPLA3, PNPLA4, SLC27A1
